4-aminobutyrate:2-oxoglutarate transaminase activity
Mus musculus, Gene Ontology annotations

Catalysis of the reaction: 2-oxoglutarate + 4-aminobutanoate = L-glutamate + succinate semialdehyde.

Identifier: GO:0034386
Parent terms: is a transaminase activity
Aspect: molecular function
Evidence codes: IEA electronic annotation; IMP mutant phenotype; ISO sequence orthology; ISS sequence or structural similarity

Genes annotated directly (1):
- Abat (4-aminobutyrate aminotransferase): contributes to, ISS; ISO | enables, IMP (part of GABA shunt) PMID:36192601; IEA; ISS; ISO
